# RNA 7-methylguanosine cap binding

Organism: Dictyostelium discoideum
Source: Gene Ontology annotations
Aspect: molecular function
Evidence codes: IBA biological aspect of ancestor

Binding to a 7-methylguanosine group added cotranscriptionally to the 5' end of RNA molecules transcribed by polymerase II.

Genes annotated directly: enables, IBA (7):
DDB_G0270910, DDB_G0281979, DDB_G0284841, DDB_G0291820, eIF4e, eIF4e3, ncbp2

Identifier: GO:0000340
Synonyms: RNA m7G cap binding
Parent terms: is a RNA cap binding
